Gene list: HCE-4
Species: Homo sapiens
Database: Harmonizome dataset GDSC Cell Line Gene Expression Profiles
Description: Human esophageal carcinoma cell line. (BRENDA Tissue and Enzyme Source Ontology, BTO_0005572)
Set type: cell line
Association: gene-cell line associations by differential expression of gene across cell lines
Measurement: gene expression by microarray

High expression (113):
BIRC2 YAP1 TMEM123 PHF7 SLC41A3 PRIM2 CIAO1 SLC12A3 HERC5 CPT2 SMUG1 TCF21 POP5 CCT5 LAP3 OSBPL9 NECAP2 PRPF4 MAGEC1 CLCNKB SNRPD1 MAGEB1 BAG2 AGO1 CYP2J2
TRPC6 NCAPH RNF121 BIRC3 FADD PSMC5 CLDN11 SNRNP200 CDH18 NXF2 ORC4 MAGEA10 H1-2 OAS1 MMP13 MMP12 OR1F1 WDR70 EXTL2 PDCD2 TRIP13 FOXN1 CXCL10 CLP1 AURKB
RIGI JPH2 AGTR2 FTSJ3 BMP5 MAGEB2 NAT2 RER1 NUP107 OASL ALG8 SLC6A12 MAGEA11 H2BC12 TRHR LRP2 CDH12 MAGOH EMILIN2 EIF2AK2 COA4 ISG15 MCM2 IFIT1 YIPF1
CHORDC1 ADGRE1 DROSHA N4BP1 KLRC3 NKX2-8 ENY2 FAM32A IFI35 NDC80 PPIH MMUT OAS3 H2BC12L NOL7 PGAM2 BRDT TTC4 MYO7A CHRNB1 RUVBL1 THAP12 TRIM32 TOR1AIP2 HERC6
TMEM14B CLDN6 DDX47 PPFIA1 KCTD14 CYP21A2 TNFRSF9 SULT1A2 TFDP2 UVRAG PRSS21 MAGEA8 FEN1

Low expression (81):
- SSR4 (signal sequence receptor subunit 4)
- CTNNBIP1 (catenin beta interacting protein 1)
- ALG12 (ALG12 alpha-1,6-mannosyltransferase)
- TRRAP (transformation/transcription domain associated protein)
- ZNF75D (zinc finger protein 75D)
- HEMK2 (HemK methyltransferase 2, ETF1 glutamine and histone H4 lysine)
- PARP16 (poly(ADP-ribose) polymerase family member 16)
- HADHA (hydroxyacyl-CoA dehydrogenase trifunctional multienzyme complex subunit alpha)
- CEACAM6 (CEA cell adhesion molecule 6)
- ADCK2 (aarF domain containing kinase 2)
- GSTCD (glutathione S-transferase C-terminal domain containing)
- EXOSC1 (exosome component 1)
- HLCS (holocarboxylase synthetase)
- DDX41 (DEAD-box helicase 41)
- SMARCAL1 (SNF2 related chromatin remodeling annealing helicase 1)
- SAP30L (SAP30 like)
- ROCK1 (Rho associated coiled-coil containing protein kinase 1)
- PMS2P2 (PMS1 homolog 2, mismatch repair system component pseudogene 2)
- RECQL5 (RecQ like helicase 5)
- FUBP1 (far upstream element binding protein 1)
- GLP1R (glucagon like peptide 1 receptor)
- PCF11 (PCF11 cleavage and polyadenylation factor subunit)
- BCL2A1 (BCL2 related protein A1)
- GNB1L (G protein subunit beta 1 like)
- CRYL1 (crystallin lambda 1)
- PTGDR2 (prostaglandin D2 receptor 2)
- CRHR2 (corticotropin releasing hormone receptor 2)
- ASH1L (ASH1 like histone lysine methyltransferase)
- H2AC15 (H2A clustered histone 15)
- TUBA4B (tubulin alpha 4b)
- EMD (emerin)
- SNED1 (sushi, nidogen and EGF like domains 1)
- COQ6 (coenzyme Q6, monooxygenase)
- TAFAZZIN (tafazzin, phospholipid-lysophospholipid transacylase)
- MIA2 (MIA SH3 domain ER export factor 2)
- ST3GAL1 (ST3 beta-galactoside alpha-2,3-sialyltransferase 1)
- AGFG1 (ArfGAP with FG repeats 1)
- FCAR (Fc alpha receptor)
- SETD1A (SET domain containing 1A, histone lysine methyltransferase)
- ATRX (ATRX chromatin remodeler)
- CD3D (CD3 delta subunit of T-cell receptor complex)
- PPP1R10 (protein phosphatase 1 regulatory subunit 10)
- TBC1D17 (TBC1 domain family member 17)
- ACHE (acetylcholinesterase (Yt blood group))
- ZZZ3 (zinc finger ZZ-type containing 3)
- CIAO3 (cytosolic iron-sulfur assembly component 3)
- ZNF236 (zinc finger protein 236)
- FBXL15 (F-box and leucine rich repeat protein 15)
- FER1L4 (fer-1 like family member 4 (pseudogene))
- USP16 (ubiquitin specific peptidase 16)
- UCN (urocortin)
- ZMYM5 (zinc finger MYM-type containing 5)
- SACM1L (SAC1 like phosphatidylinositide phosphatase)
- TAT (tyrosine aminotransferase)
- MOSPD2 (motile sperm domain containing 2)
- NPHS1 (NPHS1 adhesion molecule, nephrin)
- TTC3 (tetratricopeptide repeat domain 3)
- KLF13 (KLF transcription factor 13)
- PTK2B (protein tyrosine kinase 2 beta)
- RAB33A (RAB33A, member RAS oncogene family)
- PYY (peptide YY)
- PMS2P3 (PMS1 homolog 2, mismatch repair system component pseudogene 3)
- PTPN9 (protein tyrosine phosphatase non-receptor type 9)
- KIAA0319L (KIAA0319 like)
- LUC7L2 (LUC7 like 2, pre-mRNA splicing factor)
- SGK2 (serum/glucocorticoid regulated kinase 2)
- GORASP2 (golgi reassembly stacking protein 2)
- POLR2I (RNA polymerase II subunit I)
- ZNHIT1 (zinc finger HIT-type containing 1)
- RTF1 (RTF1 homolog, Paf1/RNA polymerase II complex component)
- ZCWPW1 (zinc finger CW-type and PWWP domain containing 1)
- GPR21 (G protein-coupled receptor 21)
- ZNF688 (zinc finger protein 688)
- SDF2L1 (stromal cell derived factor 2 like 1)
- ARHGAP33 (Rho GTPase activating protein 33)
- PRLH (prolactin releasing hormone)
- NUP58 (nucleoporin 58)
- BICRA (BRD4 interacting chromatin remodeling complex associated protein)
- CST1 (cystatin SN)
- ARHGAP11A (Rho GTPase activating protein 11A)
- PCDHGA10 (protocadherin gamma subfamily A, 10)
